microRNA: bta-miR-196a
Species: Bos taurus
Database: miRecords validated targets

Validated targets (1):
- NOBOX (NOBOX oogenesis homeobox): PMID 21548929
